Organism: Candidozyma auris
Source: Gene Ontology annotations
Aspect: biological process
Evidence codes: IEA electronic annotation

Genes annotated directly: acts upstream of or within, IEA (5):
B9J08_001036, B9J08_001018, B9J08_001616, B9J08_003324, B9J08_002420

GO term: mitotic nuclear membrane biogenesis
A process in which the nuclear inner or outer membrane is synthesized, aggregates, and bonds together during mitotic nuclear division.
Identifier: GO:0101026
Synonyms: nuclear membrane biogenesis involved in mitotic nuclear division
Parent terms: is a membrane organization; is a nuclear membrane biogenesis; is a mitotic cell cycle process; part of mitotic nuclear division
